Organism: Rattus norvegicus
Source: miEAA, GO Annotations indirect mature

microRNAs (6):
- rno-miR-29b-3p
- rno-miR-298-5p
- rno-miR-29a-3p
- rno-miR-29c-3p
- rno-miR-24-3p
- rno-miR-497-5p

microRNA set: myosin head/neck binding (GO:0032028)
